# histone mRNA catabolic process

Organism: Xenopus tropicalis
Source: Gene Ontology annotations
Aspect: biological process
Evidence codes: IBA biological aspect of ancestor

The chemical reactions and pathways resulting in the breakdown of histone messenger RNA (mRNA).

Genes annotated directly (1):
- exosc10 (exosome component 10): involved in, IBA

Identifier: GO:0071044
Parent terms: is a nuclear-transcribed mRNA catabolic process; is a histone mRNA metabolic process
